Organism: Danio rerio
Source: Alliance of Genome Resources curated wild-type expression
Aspect: zebrafish anatomy

Genes expressed here (1):
- pitx2 (paired-like homeodomain 2): (Larval:Day 5, RNA in situ) PMID:20881290; (Larval:Protruding-mouth, RNA in situ) PMID:20881290

Structure: ventral canal eye
Duct present in the angle where the cornea meets the ciliary zone that absorbs the aqueous humor.
Identifier: ZFA:0005571
Parent terms: is a anatomical entity; is a duct; part of eye
